GO term: positive regulation of semaphorin-plexin signaling pathway
Species: Bos taurus
Database: Gene Ontology annotations
Description: Any process that activates or increases the frequency, rate or extent of semaphorin-plexin signaling pathway.
Identifier: GO:2001262
Synonyms: positive regulation of semaphorin-plexin signalling pathway
Parent terms: is a positive regulation of signal transduction; is a regulation of semaphorin-plexin signaling pathway
Regulates: positively regulates semaphorin-plexin signaling pathway
Aspect: biological process
Evidence codes: IEA electronic annotation

Genes annotated directly (1):
- HAND2 (heart and neural crest derivatives expressed 2): involved in, IEA
